Organism: Caenorhabditis elegans
Source: WormEnrichr library Coexpression Predicted GO Biological Process 2018
Set type: genes predicted for the term from their co-expression with genes already linked to it

Genes (200):
F52C6.3, ubh-4, coq-2, mrps-12, fzo-1, tsfm-1, haf-6, fecl-1, ppgn-1, ggtb-1, tomm-40, pgm-1, let-754, clpp-1, cpr-5, hrg-4, F25B4.7, pas-2, ndx-4, F10B5.2, apy-1, iars-2, timm-23, elo-6, odr-4,
K10C3.5, fitm-2, tomm-7, F32H5.1, mrpl-39, hrg-7, R05D3.12, F52C12.2, F44E7.4, lias-1, vars-1, spl-1, F30F8.9, gtf-2H3, phb-1, gtf-2H4, pps-1, ech-5, tin-10, psme-3, dpm-1, gro-1, gsy-1, lpd-8, ndus-8,
fdps-1, mppb-1, phb-2, skih-2, gars-1, mrpl-10, dars-1, C04G6.4, sec-10, mrps-2, eng-1, gfm-1, vps-22, immp-2, vps-26, cox-15, mrpl-11, C11D2.7, haf-3, atad-3, vps-51, eelo-2, mrpl-23, F09E5.3, nars-1,
erfa-3, dnj-21, Y39B6A.34, C43E11.9, fem-1, eif-3.F, abcf-3, nud-1, fars-1, ndab-2, oatr-1, mrpl-41, iars-1, haao-1, T22D1.3, abhd-3.1, C45E5.1, K05C4.5, tin-44, daf-31, popl-5, mrpl-47, abhd-3.2, prx-19, mtss-1,
F46B6.6, cri-3, rpc-25, idi-1, mrps-18B, F25B5.5, tmem-208, tut-1, fars-3, hsp-60, hmgr-1, cox-17, mals-1, ciao-1, amt-4, cpr-8, mtcu-1, lars-2, Y53G8AR.5, rplp-1, cblc-1, qns-1, algn-8, mrpl-24, Y48B6A.13,
Y53G8AR.8, F53A3.7, fce-1, gmps-1, acl-11, mut-14, nuo-4, eif-3.K, sptl-1, letm-1, mtrf-1L, Y53C12B.1, tsen-34, pas-1, K12H4.3, rps-16, sars-2, F45G2.9, mppa-1, mrps-15, tufm-2, mars-1, C11D2.4, C32E8.9, fbf-2,
R74.7, aars-1, gop-1, coq-3, mrpl-2, C34C12.8, F45G2.8, coq-5, trx-4, Y45F10D.7, cps-6, timm-17B.1, Y116A8C.30, nuaf-3, cogc-3, taf-13, tpk-1, prmt-5, wrn-1, phka-1, hmgs-1, trpp-5, sod-2, mutd-1, mrpl-13,
natb-1, rad-8, mcat-1, pas-7, mrps-11, coa-6, coq-8, C17G10.1, ddl-3, nmrk-1, mrps-21, etfa-1, mrps-9, vps-16, kat-1, pars-1, cra-1, Y54E10A.11, bckd-1B, clk-1, nsun-5, ddb-1, acl-6, dhod-1, dnj-10

Gene set: ubiquinone metabolic process (GO:0006743)
